WRKY30 binding targets
Arabidopsis thaliana, Plant Cistrome DAP-seq (O'Malley et al. 2016)

Family: WRKY
Product: WRKY DNA-binding protein 30
GEO sample: GSM1925707
Assay: DAP-seq on PCR-amplified, unmethylated leaf genomic DNA
Peaks: 4374
Target rule: peak summit from 1,000 bp upstream to 200 bp downstream of the gene start

Genes with a peak near their start (1584):
2A6, 3BETAHSD/D1, AAE18, AAE7, AAT1, ABCB11, ABCB12, ABCB17, ABCB24, ABCG37, ABCG42, ABCI12, ACA1, ACA2, ACD6, ACLA-1, ACLA-3, ACO2, ACS5, ACT11, AGL66, AGL81, AGO4, AGP11, AGP6,
AHP5, AKR4C10, ALD1, ALF5, ALG10, ALPHA DOX2, ALPHA-VPE, AMT1;1, AMT1;3, AMY2, ANN5, AP3, APL1, APTX, ARF1, ARFA1E, ARFD1A, ARI16, ARSK1, AT-HF, AT1G01660, AT1G02030, AT1G02360, AT1G02610, AT1G02620,
AT1G03030, AT1G03370, AT1G03660, AT1G04420, AT1G04500, AT1G04501, AT1G05020, AT1G05220, AT1G05450, AT1G05550, AT1G05575, AT1G05700, AT1G05894, AT1G06002, AT1G06135, AT1G06330, AT1G06790, AT1G06923, AT1G07175, AT1G07473, AT1G07476, AT1G09195, AT1G09410, AT1G09520, AT1G10180,
AT1G10340, AT1G10490, AT1G10745, AT1G10900, AT1G11320, AT1G11470, AT1G11490, AT1G11500, AT1G11540, AT1G12150, AT1G12160, AT1G12211, AT1G12760, AT1G12990, AT1G13000, AT1G13010, AT1G13480, AT1G13485, AT1G13550, AT1G13750, AT1G14260, AT1G14688, AT1G14990, AT1G15030, AT1G15530,
AT1G15540, AT1G16100, AT1G16225, AT1G16260, AT1G16270, AT1G16670, AT1G16930, AT1G17010, AT1G17160, AT1G17230, AT1G17270, AT1G17600, AT1G17610, AT1G17640, AT1G17850, AT1G17860, AT1G18335, AT1G18940, AT1G19240, AT1G19380, AT1G19390, AT1G19860, AT1G20040, AT1G20380, AT1G20515,
AT1G21000, AT1G21280, AT1G21670, AT1G22330, AT1G22550, AT1G23510, AT1G23560, AT1G23710, AT1G23830, AT1G23840, AT1G24440, AT1G24485, AT1G25390, AT1G25682, AT1G26100, AT1G26200, AT1G26640, AT1G26650, AT1G26690, AT1G26930, AT1G27180, AT1G27695, AT1G28250, AT1G28710, AT1G28740,
AT1G28750, AT1G28790, AT1G28800, AT1G28810, AT1G28840, AT1G28850, AT1G28860, AT1G28870, AT1G28930, AT1G28940, AT1G28950, AT1G28980, AT1G28990, AT1G29179, AT1G29180, AT1G29670, AT1G29730, AT1G29740, AT1G30050, AT1G30060, AT1G30550, AT1G30720, AT1G30780, AT1G30910, AT1G30990,
AT1G31220, AT1G33420, AT1G33475, AT1G33610, AT1G33710, AT1G33840, AT1G33880, AT1G34050, AT1G34320, AT1G34420, AT1G34570, AT1G34750, AT1G36970, AT1G43680, AT1G44020, AT1G44160, AT1G45229, AT1G45236, AT1G45238, AT1G45240, AT1G47497, AT1G48070, AT1G48080, AT1G48200, AT1G48220,
AT1G48280, AT1G48640, AT1G48970, AT1G49000, AT1G49020, AT1G49030, AT1G49032, AT1G49390, AT1G49800, AT1G49850, AT1G49870, AT1G50180, AT1G51370, AT1G51645, AT1G51790, AT1G51805, AT1G51820, AT1G51823, AT1G51850, AT1G51860, AT1G52200, AT1G52720, AT1G52780, AT1G53350, AT1G53366,
AT1G53370, AT1G53633, AT1G53635, AT1G54240, AT1G54355, AT1G54700, AT1G55430, AT1G55440, AT1G55450, AT1G55460, AT1G55928, AT1G56180, AT1G56300, AT1G56460, AT1G56540, AT1G57620, AT1G58050, AT1G58055, AT1G58225, AT1G59570, AT1G59910, AT1G60420, AT1G60783, AT1G60830, AT1G61270,
AT1G61400, AT1G61420, AT1G61460, AT1G61470, AT1G62250, AT1G63230, AT1G63740, AT1G63860, AT1G64385, AT1G64680, AT1G64830, AT1G64840, AT1G65481, AT1G65483, AT1G65486, AT1G65500, AT1G65845, AT1G65850, AT1G66780, AT1G66910, AT1G67620, AT1G67635, AT1G67930, AT1G68140, AT1G68180,
AT1G68872, AT1G69160, AT1G69350, AT1G69450, AT1G69520, AT1G69790, AT1G69900, AT1G69980, AT1G70209, AT1G70420, AT1G70810, AT1G71080, AT1G71200, AT1G71691, AT1G71910, AT1G72060, AT1G72110, AT1G72120, AT1G72125, AT1G72200, AT1G72290, AT1G72860, AT1G72870, AT1G73740, AT1G73875,
AT1G73970, AT1G74270, AT1G74280, AT1G74290, AT1G74300, AT1G74360, AT1G74440, AT1G74448, AT1G74680, AT1G74770, AT1G74780, AT1G74790, AT1G74840, AT1G75710, AT1G75900, AT1G76070, AT1G76120, AT1G76970, AT1G77290, AT1G77530, AT1G78190, AT1G78530, AT1G78780, AT1G79570, AT1G79600,
AT1G80450, AT1G80510, AT1G80520, AT2G01020, AT2G01021, AT2G01023, AT2G01300, AT2G01400, AT2G01560, AT2G01790, AT2G03810, AT2G04090, AT2G04680, AT2G04740, AT2G04860, AT2G05140, AT2G08986, AT2G09795, AT2G13665, AT2G14635, AT2G14878, AT2G15170, AT2G15300, AT2G15670, AT2G15780,
AT2G16530, AT2G16586, AT2G17036, AT2G17043, AT2G17760, AT2G18162, AT2G20110, AT2G20320, AT2G20562, AT2G20830, AT2G20835, AT2G21480, AT2G21840, AT2G21850, AT2G22030, AT2G22230, AT2G22650, AT2G23200, AT2G24130, AT2G24735, AT2G25220, AT2G27310, AT2G27590, AT2G27660, AT2G28200,
AT2G28270, AT2G28450, AT2G28460, AT2G28570, AT2G28770, AT2G28990, AT2G29065, AT2G29220, AT2G29790, AT2G29995, AT2G30060, AT2G30180, AT2G30220, AT2G30840, AT2G30850, AT2G31018, AT2G31345, AT2G31862, AT2G31990, AT2G32090, AT2G32170, AT2G32220, AT2G32295, AT2G32520, AT2G33350,
AT2G33435, AT2G33585, AT2G33780, AT2G33847, AT2G33890, AT2G33900, AT2G33910, AT2G33930, AT2G33940, AT2G33950, AT2G33960, AT2G33970, AT2G34330, AT2G34930, AT2G35790, AT2G35810, AT2G35910, AT2G36255, AT2G36260, AT2G36440, AT2G36885, AT2G37440, AT2G37680, AT2G37780, AT2G37820,
AT2G37975, AT2G38550, AT2G39040, AT2G39210, AT2G39260, AT2G39270, AT2G39415, AT2G39420, AT2G39500, AT2G39518, AT2G39530, AT2G39580, AT2G39640, AT2G39980, AT2G40010, AT2G40020, AT2G40113, AT2G41178, AT2G41750, AT2G42060, AT2G42110, AT2G42390, AT2G43620, AT2G43630, AT2G43690,
AT2G43760, AT2G43890, AT2G44220, AT2G44380, AT2G44390, AT2G44400, AT2G44580, AT2G44770, AT2G45434, AT2G45500, AT2G45620, AT2G45670, AT2G45730, AT2G45920, AT2G46150, AT2G46915, AT2G47380, AT2G47820, AT3G01400, AT3G01513, AT3G01740, AT3G01820, AT3G01830, AT3G01920, AT3G01961,
AT3G02790, AT3G03000, AT3G03150, AT3G03160, AT3G03500, AT3G03845, AT3G04721, AT3G04854, AT3G05390, AT3G05700, AT3G06142, AT3G07300, AT3G09030, AT3G09040, AT3G09050, AT3G09060, AT3G09480, AT3G09490, AT3G09680, AT3G09960, AT3G10250, AT3G10720, AT3G11420, AT3G11640, AT3G11825,
AT3G12040, AT3G12100, AT3G12502, AT3G12650, AT3G12900, AT3G12950, AT3G13335, AT3G13500, AT3G13594, AT3G13880, AT3G14030, AT3G14140, AT3G14470, AT3G15357, AT3G15518, AT3G15710, AT3G15930, AT3G16300, AT3G16565, AT3G17410, AT3G17490, AT3G18450, AT3G18620, AT3G18790, AT3G18930,
AT3G19010, AT3G19430, AT3G19630, AT3G20160, AT3G20360, AT3G20380, AT3G20640, AT3G21340, AT3G21351, AT3G21650, AT3G21940, AT3G21960, AT3G22060, AT3G22250, AT3G23175, AT3G23390, AT3G24518, AT3G24570, AT3G24610, AT3G25510, AT3G26440, AT3G26910, AT3G26950, AT3G27150, AT3G27400,
AT3G27416, AT3G27420, AT3G27845, AT3G28480, AT3G28550, AT3G28630, AT3G28950, AT3G29034, AT3G30390, AT3G31051, AT3G32047, AT3G32896, AT3G32905, AT3G33187, AT3G42550, AT3G43890, AT3G44060, AT3G44400, AT3G44700, AT3G44718, AT3G45180, AT3G45390, AT3G45410, AT3G45440, AT3G45525,
AT3G45638, AT3G45660, AT3G46110, AT3G46190, AT3G46280, AT3G46340, AT3G46600, AT3G46690, AT3G46990, AT3G47000, AT3G47050, AT3G47090, AT3G47100, AT3G47110, AT3G47830, AT3G48080, AT3G48237, AT3G48240, AT3G48410, AT3G48420, AT3G48570, AT3G48640, AT3G48710, AT3G49130, AT3G49370,
AT3G49400, AT3G49410, AT3G50210, AT3G50845, AT3G50860, AT3G51330, AT3G51340, AT3G51360, AT3G51440, AT3G51450, AT3G52105, AT3G53170, AT3G54520, AT3G54740, AT3G55410, AT3G55646, AT3G55700, AT3G55790, AT3G55840, AT3G56060, AT3G57460, AT3G57480, AT3G57640, AT3G57700, AT3G57960,
AT3G58520, AT3G58600, AT3G58610, AT3G58720, AT3G58940, AT3G59052, AT3G59470, AT3G59695, AT3G59780, AT3G59800, AT3G60090, AT3G60290, AT3G60470, AT3G61010, AT3G61280, AT3G61800, AT3G62080, AT3G62120, AT3G62200, AT3G62220, AT3G62850, AT3G62988, AT3G63070, AT3G63270, AT3G63360,
AT3G63380, AT3G63450, AT4G00005, AT4G00200, AT4G00905, AT4G00955, AT4G01180, AT4G01380, AT4G02250, AT4G03440, AT4G03443, AT4G03460, AT4G03480, AT4G03965, AT4G04315, AT4G08360, AT4G08450, AT4G08555, AT4G08691, AT4G08850, AT4G09360, AT4G11000, AT4G11270, AT4G11355, AT4G11521,
AT4G11630, AT4G11790, AT4G11900, AT4G11940, AT4G12010, AT4G13110, AT4G13130, AT4G13180, AT4G13500, AT4G13760, AT4G14385, AT4G14390, AT4G15053, AT4G15070, AT4G15270, AT4G15563, AT4G16050, AT4G16162, AT4G16195, AT4G16355, AT4G16563, AT4G16630, AT4G16748, AT4G17280, AT4G17590,
AT4G17998, AT4G18000, AT4G18250, AT4G18460, AT4G18465, AT4G18900, AT4G19220, AT4G19520, AT4G19925, AT4G19985, AT4G20000, AT4G20080, AT4G20100, AT4G20770, AT4G20930, AT4G21140, AT4G21240, AT4G21580, AT4G22285, AT4G22305, AT4G22310, AT4G22530, AT4G22640, AT4G22840, AT4G22850,
AT4G22980, AT4G23460, AT4G23470, AT4G23490, AT4G23515, AT4G23610, AT4G23740, AT4G23895, AT4G23915, AT4G23970, AT4G24090, AT4G24160, AT4G24290, AT4G24300, AT4G24310, AT4G25580, AT4G25740, AT4G25920, AT4G26055, AT4G26380, AT4G26550, AT4G26770, AT4G26940, AT4G27120, AT4G27620,
AT4G27640, AT4G27740, AT4G27745, AT4G27840, AT4G27852, AT4G29260, AT4G30030, AT4G30150, AT4G30640, AT4G31200, AT4G31210, AT4G31650, AT4G31760, AT4G31930, AT4G32060, AT4G32360, AT4G32870, AT4G32970, AT4G33540, AT4G33820, AT4G33910, AT4G33985, AT4G34150, AT4G34420, AT4G34480,
AT4G35270, AT4G35360, AT4G36120, AT4G36510, AT4G36945, AT4G36960, AT4G37700, AT4G38260, AT4G38350, AT4G38552, AT4G38560, AT4G38820, AT4G39952, AT4G40011, AT4G40065, AT5G01130, AT5G01350, AT5G01890, AT5G02530, AT5G02815, AT5G03380, AT5G03390, AT5G04730, AT5G05190, AT5G05300,
AT5G05310, AT5G05400, AT5G05598, AT5G06330, AT5G06480, AT5G06490, AT5G06740, AT5G06990, AT5G07040, AT5G07135, AT5G07360, AT5G07650, AT5G07770, AT5G08310, AT5G08450, AT5G08460, AT5G09630, AT5G10130, AT5G10340, AT5G10530, AT5G10540, AT5G10605, AT5G10690, AT5G10695, AT5G10890,
AT5G11250, AT5G11325, AT5G11830, AT5G11970, AT5G12060, AT5G12120, AT5G12930, AT5G13890, AT5G13940, AT5G13950, AT5G13970, AT5G14020, AT5G14030, AT5G14210, AT5G14700, AT5G14720, AT5G15260, AT5G15265, AT5G15550, AT5G16170, AT5G16470, AT5G16870, AT5G16880, AT5G17110, AT5G17570,
AT5G18210, AT5G18360, AT5G18661, AT5G19210, AT5G19230, AT5G19390, AT5G19750, AT5G20050, AT5G20060, AT5G21070, AT5G22070, AT5G22560, AT5G23340, AT5G23510, AT5G23520, AT5G23900, AT5G23903, AT5G23989, AT5G24040, AT5G25050, AT5G25422, AT5G25440, AT5G25450, AT5G25820, AT5G25930,
AT5G25970, AT5G26180, AT5G27010, AT5G27020, AT5G27490, AT5G27495, AT5G28320, AT5G28660, AT5G28823, AT5G28830, AT5G32450, AT5G33330, AT5G35732, AT5G35930, AT5G36925, AT5G36930, AT5G37210, AT5G37240, AT5G37450, AT5G37480, AT5G38210, AT5G38250, AT5G38270, AT5G38440, AT5G38610,
AT5G38900, AT5G38990, AT5G39020, AT5G39580, AT5G39581, AT5G39770, AT5G40590, AT5G40595, AT5G40690, AT5G40800, AT5G41100, AT5G41170, AT5G41280, AT5G41660, AT5G42420, AT5G42440, AT5G42740, AT5G42785, AT5G43100, AT5G43520, AT5G43960, AT5G44090, AT5G44375, AT5G44400, AT5G44470,
AT5G44585, AT5G44910, AT5G44920, AT5G44970, AT5G44990, AT5G45000, AT5G45060, AT5G45240, AT5G45440, AT5G45510, AT5G45760, AT5G45840, AT5G46070, AT5G46260, AT5G47740, AT5G47800, AT5G47940, AT5G47980, AT5G48175, AT5G48440, AT5G48605, AT5G48657, AT5G48770, AT5G48780, AT5G49555,
AT5G49680, AT5G51300, AT5G51380, AT5G51400, AT5G51410, AT5G51510, AT5G51590, AT5G51730, AT5G51800, AT5G51830, AT5G52140, AT5G52810, AT5G52965, AT5G52970, AT5G53030, AT5G53050, AT5G53110, AT5G53486, AT5G54050, AT5G54062, AT5G54370, AT5G54620, AT5G54720, AT5G54760, AT5G55100,
AT5G55131, AT5G55132, AT5G55600, AT5G55610, AT5G56452, AT5G56770, AT5G57230, AT5G57500, AT5G57535, AT5G57700, AT5G57960, AT5G58660, AT5G58720, AT5G59060, AT5G59070, AT5G59260, AT5G59540, AT5G59680, AT5G59990, AT5G60280, AT5G60320, AT5G60530, AT5G61550, AT5G62150, AT5G62420,
AT5G62610, AT5G62770, AT5G63040, AT5G63168, AT5G63195, AT5G63200, AT5G63340, AT5G63900, AT5G64100, AT5G64120, AT5G64190, AT5G64540, AT5G64541, AT5G65166, AT5G65220, AT5G66240, AT5G66250, AT5G66270, AT5G66480, AT5G66490, AT5G66790, AT5G67010, AT5G67020, AT5G67220, AT5G67410,
AT5G67411, AT5G67490, AT5MAT, ATB' GAMMA, ATHAL3B, ATL15, ATMND1, ATMYC1, ATOBGM, ATPMEPCRC, ATSAC1B, ATSYTF, AUG1, BAK1, BAP2, BET9, BHLH100, BIA1, BIO1, BPEp, BSK7, BSL1, bZIP2, CAD1, CAD6,
CAF1b, CAM2, CAM3, Cand6, CARA, CARB, CAT2, CAT8, CAX4, CAX5, CBL6, CBL7, CBP60G, CCB3, CCoAOMT1, CCR1, CDI, CEN2, CER2, CERK1, CESA5, CFM2, CGL1, CHI, CHIA,
CHX16, CHX6A, CIPK13, CK1, CKB3, ckl4, CLPP5, CLT1, CLV1, CNGC17, CNGC3, CNGC8, CNX5, COBL5, CPI1, CR4, CRK10, CRK11, CRK13, CRK14, CRK15, CRK2, CRK23, CRK26, CRK31,
CRK34, CRK5, CRK6, CW9, CXE13, CXE20, CYCA2;3, CYCB1;5, CYCD2;1, CYP704A2, CYP705A12, CYP705A13, CYP705A2, CYP705A20, CYP705A22, CYP705A25, CYP705A27, CYP705A28, CYP705A33, CYP705A6, CYP705A8, CYP705A9, CYP71B2, CYP71B7, CYP721A1,
CYP76C7, CYP78A8, CYP81D3, CYP81D5, CYP81D7, CYP81K1, CYP82C4, CYP96A5, CYSB, D-CDES, DABB1, DAF1, DCP5, DEL3, DFR, DG1, DLAH, DRIP1, DUO1, ECA2, ECHIA, EDA3, EDA8, EDL3, EDS5,
ELF4, ELF5A-3, emb1027, emb1513, emb2739, EMB2744, emb2746, EMB2766, EMB3123, EMB3127, EMB3137, EMB3147, ENGase85A, ENODL9, EP3, EPC1, EPF1, ERF14, ERF9, ERO1, ESP, ETG1, EXO70C2, EXO70F1, EXO70H2,
FBW2, FCLY, FEY, FH19, FH4, FH8, FKF1, FLA14, FLS4, FQR1, FRD3, FRK1, FRU, G6PD4, GA2OX4, GAMMA-H2AX, GAUT6, GB1, GCS1, GER1, GER2, GGPS4, GH9B1, GH9B16, GH9B17,
GH9B6, GLB1, GLR2.1, GLR3.3, GMD1, GONST4, GPCR, GRX480, GSA1, GSO1, GSTT2, GSTT3, GSTU22, GSTU28, HAC4, HAC5, HAE, HAOX1, HAP6, HAP8, HAT3, HB24, HB26, HBP1, HCF107,
HEMA2, hemb2, HEMG2, HINT4, HLECRK, HMT-1, HO4, HR3, HRD, HRS1, HSL1, HXK1, HYD1, I-2, IAA2, ICK3, IDL1, IIL1, ILL3, ILR2, IOS1, IPK1, IPK2a, IPP2, IRE1A,
IRT1, IRX1, IRX14-L, IRX15-L, IWS1, JAZ1, KAC1, Kin3, KU80, LAG13, LCD, LCR29, LCR39, LCR63, LDOX, LEA, LEA14, LECRKA4.1, LHT7, LigB, LIP1, LOG3, LOL2, LOV1, LPA1,
LPPepsilon1, LSF1, LTP12, LUH, LUL3, LUL4, LUT2, LYK4, LYK5, LYM2, MAP65-2, MAPKKK14, MC2, MEA, MED6, MEE16, MEE39, MEK1, MIR168b, MIR169e, MIR395f, MKK2, MKS1, MLO12, MLO14,
MLO15, MMD1, MPK17, MPK2, MPK3, MRPL11, MS2, MSRA5, MSRB2, mtACP2, MTM2, MVD1, MYB107, MYB108, MYB23, MYB4, MYB41, MYB4R1, MYB61, NAC001, NAC016, NAC032, NAC044, NAC052, NAK,
NAXT1, NdhS, NDL2, NDT1, NEK4, Nek7, NF-YC8, NHO1, NiaP, NIP3;1, NIP5;1, NIP6;1, NIT3, NodGS, NPL41, NPR1, NPR4, NRPB10, NRPB12, NS1, NSL1, NTMC2T4, NUC-L2, NUDT5, NUDX25,
NUDX27, NVL, OASA2, OCT6, OFP4, OGG1, ORP1A, OTP80, OTP86, OVA5, OWL1, PA200, PAO3, PAP9, PBCP, PBL1, PCB2, PDE149, PDE334, PDE337, PDIL1-3, PDV2, PDX2, pEARLI4, PEN2,
PER4, PER64, PERK9, PEX11D, PEX19-1, PGLP2, PGM, PGR5-LIKE A, PHB3, PHF1, PHS1, PHT1;2, PHT1;9, PHT4;3, PHT4;6, PI4K GAMMA 1, PIP5K3, PIP5K9, PIRL2, PLC1, PLC9, PLDGAMMA1, PLDGAMMA3, PLL2, PLL3,
PLL5, POLA2, PP2-A3, PP2-A7, PP2-B2, PP2-B6, PP2C5, PP2C74, PPa4, PPC1, PPI2, PR4, PRA1.G2, PRL, PRN, PROPEP3, PROT2, PRPL28, PRR7, PRX52, PSAD-2, PSBW, PSK1, PSK3, PSK6,
PSY1, PUB12, PUB17, PUM6, PUP8, PYD2, PYRB, QSOX1, RABA1b, RABA1e, RABA5a, RABH1e, RAV2, RBL6, RFC3, RGF7, RGXT2, RHD3, RHL2, RHS19, RIN4, RK1, RK3, RKD4, RKP,
RLP15, RLP2, RLP38, RLP46, RLP5, RLP52, ROPGEF6, RPL12-C, RPM1, RPS2, RPT6A, RR10, RRS1, RTL1, SAE2, SAG20, SBH2, SCPL15, scpl16, SCPL19, scpl26, SCPL45, scpl46, SCRL21, SCRL3,
SDH2-3, SDR5, SEP1, SETH2, SGT1A, SIB2, SIG2, sks4, SKS6, SLP1, SLY2, SMC6A, SMP1, SNAP33, SNOR37-2, SOBIR1, SOG1, SP1L3, SP1L4, SPHK2, SPI, SPL1, SRS2, STN7, STOP1,
STP1, STT3A, SULTR1;1, SULTR1;2, SUMO3, SUVH4, SWI3C, SYP121, SYP131, SYP73, TAF4B, TBL15, TBL30, TCP20, TCP4, TEJ, TGA6, THH1, THO7, TI1, TOM22-V, TOP3A, TPR1, TRX-M4, TRX2,
TRX5, TT2, TT8, TTA1, TTL4, TTR1, U12, U2.2, UBC33, UBP11, UCL1, UF3GT, UGT72B3, UGT84A1, UGT84A4, UKL2, UMAMIT37, UPS1, UVR8, UXS6, VAD1, VAP27-1, VCL1, VIK, VIP5,
VMA10, VPS26A, VPS45, VSR5, VSR6, VTC5, WAG1, WAKL2, WAKL4, WAKL5, WAKL6, WAVH2, WOX4, WRKY15, WRKY19, WRKY29, WRKY35, WRKY42, WRKY47, WRKY50, WRKY7, XBAT34, XGD1, XLG2, XRCC4,
XT2, XTH12, YDA, YLS8, YUC8, ZAR1, ZIP2, ZIP8, ZWI
